Organism: Homo sapiens
Source: Harmonizome dataset Allen Brain Atlas Adult Human Brain Tissue Gene Expression Profiles
Set type: tissue
Association: gene-tissue associations by differential expression of gene across tissues
Measurement: gene expression by microarray

High expression (185):
TFRC, OTOGL, FEM1B, LINC00470, KRT5, TMEM170B, TCERG1L, GNA15, OSTN, AQP9, GNB1, H4C12, H4C11, WNT7A, DYRK1A, FREM3, BTBD1, NNT, FAM20B, TYW2, GSG1, METAP1, BRI3BP, PRTN3, PP12613,
ACACA, MRPL44, GID4, FERRY3, CRYGN, C12orf43, AKAP11, MED31, IP6K1, DUXAP10, BMP8B, GJD4, P2RX5, GNAQ, TWIST2, ALPL, SERPINI1, PKP3, TMEM200C, RBBP8NL, KLHL14, ABCG5, MCHR2, HMGA1, OVOL2,
TMOD2, HDIP1, LYPD8, THY1, NECTIN3, BCAP29, H4C6, CLASP2, HS6ST1, BMS1P12, ADNP2, ABCC12, PCDHB9, SYT13, TMEM150C, HDAC9, XYLT1, ATP9A, NEK2, TMEM65, RABIF, RLIG1, OR2AK2, MARCHF6, TNPO2,
ARG1, TAF13, GPR26, UBL4A, SIRPB1, PIK3R1, DCHS2, OVOL3, GGA3, NAPB, IPO5, KCNA2, GPR20, GOPC, MYO1B, LMBRD2, EEIG2, TNNT2, DUSP3, NETO2, WDR47, FGFR1OP2, ADTRP, GYPE, GDPGP1,
HTR3B, ARL15, HAPSTR1, HDGFL3, CYP2F1, TMEM160, CACNG7, PITPNM3, WASL, OLFM3, ANAPC1, GJD2, SLC39A10, NANOS3, HGF, NEDD9, LOC284072, LOC100130811, SPATS2, TMX3, CBLN2, GRIN3A, UBE2W, RAB3D, BASP1,
GRIK3, TM6SF1, PAH, MUCL1, MOB4, SELENOI, ERBB4, TRAPPC6B, RGR, NF1, METTL21A, DYRK2, STXBP5, TTL, USP12, SLC25A52, ASGR2, CCNYL1, CYRIA, EGFL7, RNF6, FAM110C, DUSP6, SPATC1L, NRSN2,
CDK1, ZNF780B, ARHGAP20, FZD3, ZFR, XPO7, SGTB, ASB2, SEPTIN3, NTRK2, LOC646548, AP2B1, ANTKMT, TRABD2A, MAST4, RSPH3, TESPA1, AGMAT, COA7, CNTN1, ATP6V0A1, PPP2R2C, CCSAP, SUSD5, LSP1,
RPH3A, RNF11, PRKAR1B, TRMT10C, OR1N2, PRAP1, FBXL2, FBXO11, VSTM2L, BORCS8-MEF2B

Low expression (317):
AOC3, PLEKHG4, RBM3, DHX29, RBM39, LIMK2, TMEM80, KCTD5, CNTROB, HLA-DRB3, HLA-DRA, YIPF6, TBC1D3P5, PDCD4, CCL19, ACP5, TPT1-AS1, HLA-DRB1, SYK, CTTN, PHF1, HLA-C, TMEM79, LINC01002, LOC649330,
NBPF1, CATSPERE, TNS2, KCNJ13, PDZK1, GBA3, PRSS30P, NUP188, ALG8, DICER1, CASC3, LOC150776, TAP1, HLA-DPB1, LRCH3, VTN, MAPKAPK2, MFAP4, LPXN, SAPCD1, MICA, PIWIL4, TP53INP1, CPQ, TP53INP2,
RAD17, LOC646999, EFNA1, CMC4, PDE6D, CDPF1, PHC1, TTLL3, TMEM87A, TRAIP, KANSL1, KRABD1, SNHG32, IST1, DDX11L2, EGFL8, SLC5A12, TMEM35B, ITGB2, HLA-DRB5, HLA-DOA, CCNK, LXN, SART3, HERC2P4,
NADSYN1, FBXO15, LMNB2, ARHGAP27, PRIMPOL, RELT, NAP1L4, ROM1, SRSF3, SLC25A35, PKN1, TCIRG1, CYTL1, HLA-DPB2, CERS2, SFT2D3, SNORD14E, EPCIP-AS1, ATRAID, RAPGEF6, TTC31, USP53, ZNF185, SMARCD2, LINC00265,
PLAT, HLA-DMB, THSD4, EEF1A1P12, ST7-AS1, SON, USP40, RPL19, ARID3B, CATSPERT, FIRRM, KRTAP10-1, BTF3, SLC71A2, ESCO1, RWDD4, LINC01061, MS4A4A, JCHAIN, ANKRD18A, UNK, CAPS, HLA-DQB2, TRAM1, C1orf226,
HYAL2, CD163, HLA-A, SPG21, TRA2A, NUP210, METTL17, LINC00312, TFF2, CLEC7A, ANG, CNBP, MBD6, SLC35B2, SPRR1B, CPA4, CYP2D7, IL10RB, NUP205, HLA-DPA1, RAF1, RCE1, HNRNPUL1, SELENOS, IFI16,
HLA-DMA, PREB, USP3, PIGC, DMRT1, CFAP97, FMO2, MCM5, OR8B12, EEF1A1, CD74, HIBADH, ACBD3, BST1, TMEM209, MICB, ATAD3C, SNHG17, TMED7, PTCD3, CARF, RBM25, TCEANC, B2M, ARHGEF1,
YTHDC1, CCDC15, HNRNPF, PRMT3, MS4A6A, LOC401357, PSMC3IP, RPL23AP82, CEP170, SVIL, VASP, FAM221A, ANP32B, POTEI, ALDH18A1, CHST6, PXDC1, OR4K2, PEAR1, HLA-B, OR52N2, CREB3L4, FAM24B, MANBA, NPM1,
CFB, SLC43A3, ATAD2B, OR51S1, CFLAR, SLC9B1P1, SNRNP48, ZNF345, CXorf38, THRAP3, SYNGR2, TAL2, RNF114, VEGFD, ITGBL1, CCDC9B, TTC32, ARID4B, TFG, KRTAP9-2, SEC22B, LOC100129104, BAALC-AS2, KRTAP5-2, PAQR5,
ARHGAP17, KIF2C, EEF1A1P9, ESM1, HLA-F, HLA-DQA2, GREB1L, TEKT4P2, CEACAM1, ASPRV1, PPP1R18, RPA1, SEC11A, PTGIR, WEE2-AS1, SLC25A2, TMEM41A, LINC01554, IFNAR2, HLA-L, TLR10, IL22RA2, SMIM14, H2AC19, C4A,
CROCCP2, PAK2, MYL12A, AGO3, TMBIM4, RPL6, FOXN1, TMEM129, NVL, ZNF295-AS1, TNF, ALKBH5, ATF7, TMED4, SEC24B, ANXA2R, SYNE3, OTUD1, APLNR, SLC9B1, CLTCL1, HSPA6, SHMT1, HPS3, RRN3P2,
CD14, HSPA1B, ME2, HLA-J, LMF2, EEF1AKMT3, KRT19, CTDSP1, CARINH, BTG1, HEATR6, TTC7A, PATL2, ZFP90, CNTLN, ACO1, PODN, HLA-DQA1, GANC, GORASP1, NSUN7, EEF1B2, DDX11, PRPSAP2, CYB561A3,
HPS4, TESK2, TTC17, LOC283701, DENND4B, KLF14, KRTAP5-8, H1-6, JMJD7-PLA2G4B, IRF2BP2, WBP1L, MCM7, FOXF1, PCSK7, PACS2, FOXB1, OGFOD3

Set: middle frontal gyrus, right, superior bank of gyrus
